Phenotype: decreased tRNA guanosine N2-methylation
Species: Schizosaccharomyces pombe
Database: PomBase single-locus phenotype annotations
Description: A cellular process phenotype observed in the vegetative growth phase of the life cycle in which the posttranscriptional methylation of a guanosine residue in a tRNA molecule to form N2-methylguanosine occurs to a lower extent than normal.
Identifier: FYPO:0007025
Synonyms: decreased tRNA guanosine N2-methylation during vegetative growth; decreased tRNA m2G formation; decreased tRNA N2-methylguanosine formation; reduced tRNA guanosine N2-methylation
Parent terms: is a abnormal tRNA methylation

Genes whose perturbation gives this phenotype (2):
- trm7 (tRNA 2'-O-ribose methyltransferase): trm7+ (wild_type, Knockdown, cell growth assay) PMID:25404562
- trm734 (protein Trm734): trm734delta (deletion, cell growth assay) PMID:25404562
